# beta-catenin destruction complex assembly

Organism: Homo sapiens
Source: Gene Ontology annotations
Aspect: biological process
Evidence codes: IDA direct assay

The aggregation, arrangement and bonding together of a set of components to form a beta-catenin destruction complex.

Genes annotated directly (1):
- AXIN1 (axin 1): involved in, IDA PMID:18593713

Identifier: GO:1904885
Synonyms: APC-Axin-1-beta-catenin complex assembly; APC-Axin-1-beta-catenin complex formation; Axin-APC-beta-catenin-GSK3B complex assembly; Axin-APC-beta-catenin-GSK3B complex formation; BDC assembly; BDC formation
Parent terms: is a protein-containing complex assembly
